Organism: Mus musculus
Source: miEAA, GO Annotations indirect mature

microRNAs (127):
- mmu-let-7b-5p
- mmu-let-7e-5p
- mmu-let-7i-5p
- mmu-miR-101a-3p
- mmu-miR-106a-5p
- mmu-miR-10a-5p
- mmu-miR-10b-5p
- mmu-miR-1192
- mmu-miR-1195
- mmu-miR-122-5p
- mmu-miR-124-3p
- mmu-miR-125a-5p
- mmu-miR-125b-1-3p
- mmu-miR-125b-5p
- mmu-miR-127-5p
- mmu-miR-129-1-3p
- mmu-miR-129-2-3p
- mmu-miR-135a-5p
- mmu-miR-136-5p
- mmu-miR-140-5p
- mmu-miR-142a-3p
- mmu-miR-145a-5p
- mmu-miR-146a-5p
- mmu-miR-149-5p
- mmu-miR-150-5p
- mmu-miR-155-5p
- mmu-miR-15a-5p
- mmu-miR-16-5p
- mmu-miR-17-5p
- mmu-miR-181a-5p
- mmu-miR-181b-5p
- mmu-miR-182-5p
- mmu-miR-188-5p
- mmu-miR-1896
- mmu-miR-190a-5p
- mmu-miR-1927
- mmu-miR-1971
- mmu-miR-1981-5p
- mmu-miR-199a-3p
- mmu-miR-19a-3p
- mmu-miR-1a-3p
- mmu-miR-1b-5p
- mmu-miR-200b-3p
- mmu-miR-201-5p
- mmu-miR-203-3p
- mmu-miR-20a-5p
- mmu-miR-214-3p
- mmu-miR-216a-5p
- mmu-miR-21a-5p
- mmu-miR-22-3p
- mmu-miR-223-3p
- mmu-miR-224-5p
- mmu-miR-23b-3p
- mmu-miR-23b-5p
- mmu-miR-24-3p
- mmu-miR-26a-5p
- mmu-miR-26b-5p
- mmu-miR-27a-3p
- mmu-miR-27b-3p
- mmu-miR-296-3p
- mmu-miR-297a-5p
- mmu-miR-298-5p
- mmu-miR-29a-3p
- mmu-miR-29b-1-5p
- mmu-miR-301b-3p
- mmu-miR-3064-5p
- mmu-miR-3065-5p
- mmu-miR-3082-5p
- mmu-miR-3083-5p
- mmu-miR-3085-3p
- mmu-miR-3089-5p
- mmu-miR-3094-5p
- mmu-miR-3097-5p
- mmu-miR-30e-5p
- mmu-miR-3103-3p
- mmu-miR-3110-5p
- mmu-miR-324-3p
- mmu-miR-329-3p
- mmu-miR-339-3p
- mmu-miR-340-5p
- mmu-miR-342-5p
- mmu-miR-344d-3p
- mmu-miR-344e-3p
- mmu-miR-3473b
- mmu-miR-3473c
- mmu-miR-34b-5p
- mmu-miR-351-5p
- mmu-miR-362-3p
- mmu-miR-370-3p
- mmu-miR-375-3p
- mmu-miR-410-3p
- mmu-miR-410-5p
- mmu-miR-411-3p
- mmu-miR-425-5p
- mmu-miR-466b-3p
- mmu-miR-466c-3p
- mmu-miR-466d-5p
- mmu-miR-466f-3p
- mmu-miR-466i-5p
- mmu-miR-466k
- mmu-miR-466l-5p
- mmu-miR-466m-3p
- mmu-miR-466o-3p
- mmu-miR-466p-3p
- mmu-miR-466q
- mmu-miR-467f
- mmu-miR-470-5p
- mmu-miR-495-3p
- mmu-miR-5098
- mmu-miR-5125
- mmu-miR-5127
- mmu-miR-541-5p
- mmu-miR-5627-5p
- mmu-miR-666-3p
- mmu-miR-668-3p
- mmu-miR-669c-3p
- mmu-miR-684
- mmu-miR-7017-5p
- mmu-miR-709
- mmu-miR-713
- mmu-miR-758-3p
- mmu-miR-759
- mmu-miR-7a-5p
- mmu-miR-7b-5p
- mmu-miR-96-3p
- mmu-miR-98-5p
- mmu-miR-99b-5p

microRNA set: positive regulation of nitric oxide biosynthetic process (GO:0045429)
